# GATAD2B (GATA zinc finger domain containing 2B)

Organism: Homo sapiens
Source: ChEA3 tissue library, heart
Content: genes co-expressed with the factor in samples of this tissue

Co-expressed genes (300):
NCOA6, ATXN2, RPRD2, PHACTR4, SYNRG, CASP2, RBM33, PHF12, TJP1, TNRC6C, ERC1, ZNF318, GPATCH8, FAM193A, RNF38, ZNF592, ANKRD17, MASP2, ZNF532, SP1, RBM28, MRTFB, ZNF236, EMSY, TAMM41,
PRPF8, NUP214, ZCCHC14, CSPP1, TUBGCP4, MLLT10, KMT2D, RAD54L2, CTD-2010I16.1, ABI2, SMC1A, KANSL1, MDM4, SIN3A, PRRC2C, MED1, SCAF4, THRAP3, CEP95, ATP6V0A2, SAP130, SEC24B, RP11-188C12.2, PAXIP1, SRRM1,
PIK3C2B, SETD2, BTBD18, NIPBL, FOXJ3, RUNX1T1, R3HDM1, TNRC6A, MAK, HTT, RP1L1, MSH5, CELF1, MTCL2, NCBP3, BAZ1B, ETV3, NOL9, HUWE1, CTCF, ZNF587, PHF21A, RFFL, UBE4B, LARP1,
HIVEP1, DROSHA, SMYD4, CCNI, SRRM2, FAM120B, UBN2, ECD, RFX7, PRDM2, SENP1, USP4, ATP11A, NUCLEOLINP1, RP11-216N14.7, HIPK1, EP400, ZNF445, PBX1, PRDM15, AFF1, SERTAD2, MAPK1IP1L, DCAKD, USP42,
NR2C2, RNF111, CTNND1, ZNF134, LEAP2, ZSCAN25, ZNF746, ATXN7, TMCC1, WAC, XPO7, KMT2A, DCAF1, MTOR, MSL2, PUM1, ARHGAP32, MED14, MED12, ZSWIM6, VEZF1, MTPAP, ZNF7, ZNF507, TERF2,
CREBBP, ZNF207, RBM26, BRAP, DEPDC5, RBSN, NUP153, USP7, PHAF1, BRPF3, ANKHD1-EIF4EBP3, HNRNPRP1, SPEN, RP11-677M14.6, LATS1, WDFY2, SIMC1, DRC3, ANKRD61, FMNL3, RREB1, IGF1R, TRMT10B, CREB3L2, CEP104,
LUC7L, NOS1AP, CHD2, PARP11, IKZF4, NHSL2, GPR75, HMGXB4, RP11-8L18.2, FBXW12, LSM14A, DMTF1, BICRAL, TLK2, GLI3, HIF1AN, ZNF621, CNOT4, ZSCAN22, EIF4EBP2, CLASP1, C5orf22, MCM8, FOXJ2, GIGYF2,
MTRFR, QSER1, RNF214, TBP, ARID1A, MYSM1, TCERG1, POM121C, BCAS3, TPM3P9, SON, CFAP221, DNAJC16, SEC61A2, CBFA2T2, GON4L, ZNF852, HEATR6, OFD1P17, SECISBP2, ARID2, POLR3B, AC021876.4, ZKSCAN3, MIDEAS,
PCDH7, ZNF571, SUPT20H, UPF3A, NR2C1, CPAP, RNFT2, DCAF5, CDK5RAP2, PSMD10P1, TNKS, STAU1, EBLN2, PATL1, POM121, TNRC6B, BTF3L4, RPL7P26, EMC3-AS1, STK35, MYOCD, SENP2, AVIL, RPL32P3, BTBD7,
MARCHF6, BRD10, ETV6, ZMYND8, E2F8, ZFYVE26, MED17, RP11-503N18.5, PAPOLB, CHD8, UGT1A1, SOCS7, OTUD4, CENPP, RCOR1, SLC6A16, GIT2, AGO1, RPL5P4, ZXDC, PCDHGC4, TAF4, DICER1, CNOT1, RP11-589M4.4,
PSTK, MBD5, CEP89, SLX4IP, RTTN, WDR20, TNIK, RSF1, DDX18, ARHGAP35, ZKSCAN8, MED13L, TFDP2, GPALPP1, BTRC, TTC17, TCEANC2, ZNF462, NFYA, DRC2, BPTF, OXNAD1, POU2F1, YTHDF1, WNK1,
ZNF827, TEAD1, RP11-539G18.1, FARP2, RNF34, IPO9, LUZP1, PCDHGB7, SNAP29, CEP43, VEZT, RFT1, UBE4A, DUSP16, YWHAE, GARRE1, DYRK1A, ZNF431, OR7E7P, TSSK4, UBR4, FIRRM, RNF168, TTC28, DDX55
